primary ciliary dyskinesia 45
Mus musculus, Alliance of Genome Resources disease annotations

A primary ciliary dyskinesia characterized by absence of inner dynein arms with some axonemal disorganization in airway epithelial cells, absence of both inner and outer dynein arms in sperm from infertile male patients, recurrent sinopulmonary infections, defective mucociliary clearance, and absence of laterality defects that has material basis in homozygous or compound heterozygous mutation in the TTC12 gene on chromosome 11q23.2.

Identifier: DOID:0111857
Synonyms: CILD45; primary ciliary dyskinesia 45 without situs inversus; TTC12-RELATED CONDITION
Parent terms: is a autosomal recessive disease; is a primary ciliary dyskinesia
Evidence codes: IEA electronic annotation

Associated genes (1):
- Ttc12 (tetratricopeptide repeat domain 12): implicated via orthology, IEA based on TTC12 (Hsa)
